Gene set: KLF6
Species: Homo sapiens
Database: Harmonizome dataset JASPAR Predicted Human Transcription Factor Targets 2025
Description: Kruppel-like factor 6. This gene encodes a member of the Kruppel-like family of transcription factors. The zinc finger protein is a transcriptional activator, and functions as a tumor suppressor. Multiple transcript variants encoding different isoforms have been found for this gene, some of which are implicated in carcinogenesis. [provided by RefSeq, May 2009] (NCBI Entrez Gene Database, 1316)
Link: https://ncbi.nlm.nih.gov/gene/1316
Set type: transcription factor
Association: target gene-transcription factor associations predicted using known transcription factor binding site motifs
Measurement: association by computational motif search

Genes (2500):
ASMTL, TUBGCP2, ZNF200, FARP2, SLC39A13-AS1, RAD21L1, GTPBP6, PCBP3, H4C15, PRSS33, NCAPH2, KLHL26, PRR20E, B4GALNT4, RBFA, MED16, CHD6, ANKRD36C, MAGEA1, TNIP2, LRIG1, LRRC3, SLC25A23, SLC25A6, ASPG,
ANKRD36B, MFSD12, UBE2QL1, LNX1, SLC75A1, SYCP2, CACNA1H, ARHGAP39, NMT2, DCHS1, RFPL3, TDRP, KLHL21, SLC17A7, PANX2, OLFM2, RAB40B, LRRC4B, KLK6, RHOXF2, MAOA, DHRSX, TCFL5, TMEM18, MIA3,
CCNQ, PEMT, TCF3, CORO1C, AVPR2, CALY, PTPRN2, TMSB15C, MMP23B, ZNF480, COL5A3, PRICKLE1, AK7, TMEM87B, ISYNA1, WIZ, H3C7, CFAP410, SEC16A, L1CAM, FMNL3, FEM1C, GPRIN1, LRFN1, RORA,
ZNF787, LMF2, POTEB3, USP48, ZNF784, SH3BP4, VDR, MTRR, ZBED1, NCAPG2, ZBTB12, COX6B2, CTAG1B, DKK3, BRD1, MYL9, RAB3B, PPP2R3B, LONP1, SYNCRIP, ELFN2, POLR2J3, NOTCH2NLB, TSSK3, CDC42EP5,
MRPL41, PDGFA, PIP4K2B, CPNE7, ZNF146, PTGER1, H2AB2, PXDN, SCYL1, PPP3CA, POGZ, IQANK1, STX2, SCO2, ZNF667, BATF3, SHANK1, CTDSPL, EGLN3, ZFR2, KMT5B, FIGNL2, NUCKS1, NBPF10, NRAS,
POFUT2, C3, LRRC27, PAOX, ASAP3, KLF16, LRRC42, TBCD, DOP1B, PARD6G, RAMP3, LY75-CD302, UNC13D, RPH3AL, CAMSAP1, CDKN2A, STX1A, AXIN2, TXNDC5, FBXL3, SUMO2, ZDHHC11B, ARL4C, FBXO36, CLSTN1,
SMKR1, HRNR, MAPK3, PANK4, PMEPA1, TGFBRAP1, COL4A3, TAL1, FAM217B, SHANK3, PABPC1L2B, RNASET2, RAB11FIP1, SPG7, ANKRD11, KIAA0930, FSTL3, CDON, SEMA3G, NOTCH1, CERS6, RPUSD1, DNLZ, IFT25, KDM5B,
SAP130, ABL2, RGS12, CTAG2, LOC102724560, FBXL16, HMGA1, BAG1, FADS6, ELFN1, TULP1, MEMO1, PRKCA, MAZ, KCNH8, ARHGDIA, CHST1, PITPNM3, VPS9D1, GRIN2B, UBIAD1, LMBR1, MCRIP1, CMIP, COL4A4,
GPR153, HYOU1, SLC38A2, TSPY10, ADGRL1, PNMA6F, CTXN1, CHKB, FAM53A, FAM168A, BEGAIN, AFDN, BEX2, TMED1, MAP1LC3B, LARP4B, RNPC3, TXNL4A, UNKL, CFAP90, TMEM141, SMIM1, INPP5A, ACTRT3, TMEM52,
CYRIA, DIRAS1, NEMP1, ZBTB45, GPR161, PLIN3, SLC6A3, ZNF395, MNT, NAB2, GAK, PRKAR1B, SP4, CHCT1, RHPN2, CCNI, CDT1, SEC22C, PLEC, MAP3K9, KCNJ11, NONO, SH2D3A, DHX15, QSOX2,
NTAQ1, SLC4A11, ADAMTS10, PNPLA3, AHNAK2, TCEA3, CACNB1, TPPP3, SLC12A7, HOXC10, ZBTB18, EML2, CBX2, LAMA1, PAXIP1, TREX2, CSNK1D, LOC102724428, C2CD4C, CDH15, GDNF, HELZ2, DPCD, TAF5L, URB2,
PER3, CYBA, NOL4L, ALKAL2, LMNB2, PPP1R35, MBOAT2, STK39, FLII, DPEP2, BCL11B, PHF21B, GLS2, TUG1, MORC2, USP13, MACROH2A1, SLC26A1, LMX1B, RGS11, BRSK2, CASKIN2, PNMA6E, SHC2, RGS19,
OPRL1, COL8A2, NRXN2, ZFP92, OCA2, COG1, HMGCL, MYO9A, PLAG1, YWHAG, TTLL12, ADRA1D, POLR3H, OSBPL1A, STK32C, CLTCL1, ATL2, TCF7L2, MYO10, NHS, GNA11, HSPG2, DAPK3, WIPI1, GAB2,
RASGEF1A, TMEM175, ICOSLG, ZHX1, CT45A8, PPP1R1B, KPNA1, TMEM59L, TSTD1, TSEN34, FAM9A, WDR81, RPL7A, MED22, CRLF1, BLACAT1, B3GNT9, CASKIN1, NUDT16, ZNF846, IGDCC4, JAZF1, ABI1, KDELR2, SULT4A1,
TNFSF4, SHANK2, LYNX1, ANAPC4, GPC1, PAQR7, ZNF703, TMCC3, TRPV4, MARCHF9, MECOM, SLC9D1, RET, GGN, RRAGD, CFAP45, PYCR3, AIFM3, TMEM184A, AK3, CCDC40, ZNF557, MBD3L3, PDE4C, SHB,
SH3D19, JMJD6, ANKRD50, CLCF1, ATOSB, PPY, FAM171A1, H2AC11, DIP2C, ADCY8, FKRP, PTPN3, PALM2AKAP2, LGI2, SERINC5, USP12, STK10, FRMD3, HR, CBL, ENTPD2, EEF1A2, SSX2IP, TPSG1, COL6A1,
CDK2AP1, JAK1, TEX2, SMIM44, PATZ1, CACNG6, CNOT6L, LPAR1, KCNH2, COL18A1, BRD4, CREB3L4, DNAAF3, TPPP, PLD6, SYNRG, RPL15, MMP17, CST3, TJP2, MPP3, ELL, LSM14B, METTL26, ANKRD29,
MYO18A, GNG4, ASMT, PCGF3, ZSWIM9, ZBTB22, PDLIM7, GPR68, HCN2, NUMBL, CATSPERQ, TXN2, AUTS2, SLFN11, FBLIM1, ADGRB1, OTUD7A, AEBP1, DSC3, GOLT1A, SUSD3, INSR, IGSF3, RGS9BP, ATXN3,
SLC6A4, CYTH1, ANKRD33B, DOCK11, EEFSEC, FAM47E-STBD1, TLCD2, MKNK1, MOB3C, SLC15A4, DPEP3, CSNK2A2, DPYSL2, PNMA2, DOK7, REEP6, WNT6, SLC7A5, HRH3, POLR1A, PCSK1N, PHKA2, ADCY6, SCN3B, CHRM1,
LYSMD4, CYB561, SPATA2L, HACD1, COMMD7, GAL3ST3, PUS1, RASGRP2, REPS1, TRPM5, KCNQ1, ENO3, KCTD11, CTNNAL1, TCF7, ARHGAP35, NTF4, DUSP13B, TNNI3, ABCD1, ECHS1, MEGF6, VIPR2, PAWR, ANHX,
TRIM11, AK8, RNF212, WDR1, RPRD1A, LPAR2, TSNARE1, SPRED3, B3GAT1, FYTTD1, ANKMY1, SYT7, KPNA4, MTCH1, ILRUN, MIMS2, APEH, PRRT4, SDK2, PAXX, RPS6KA2, ANKRD13B, TEC, RCAN2, TTC28,
TMUB1, GDF11, GSC2, MAPK8IP2, HDHD3, NPPC, PRKCZ, CYTH3, FGF3, DLL3, DUSP3, CIPC, SLC25A1, DBN1, HNRNPL, TNFRSF1A, ACTN1, ZBTB7C, RAX2, FBL, MCOLN3, SMIM29, CHTF8, DERPC, GOLGA3,
SMCO4, DDN, RAPGEFL1, ZFYVE1, TELO2, PIGP, POU3F1, RRBP1, CLASP1, LKAAEAR1, FAM20C, SCAF1, SGCB, NACAD, BRD10, CHD1, DUSP5, HPS1, SCUBE1, CPNE1, TSEN54, C1QTNF6, ADCY9, DERL2, GNG7,
DENND1B, MAPK12, UNC13A, HACL2, PGBD5, NTSR2, RAP2B, DACT3, BCLAF3, IRF6, ITIH5, DDAH2, PGRMC2, ABHD11, GPR157, POTEF, SVIL, SLAIN2, PHPT1, FGF22, KCNK13, HDAC3, COLEC12, PCSK4, NRBP2,
C1D, NPM3, MAP3K1, NFYB, WNT10A, ETV2, PITPNA, KLF13, KLF15, ETF1, RPP40, LZTS3, ACER3, PHF13, NANOS1, TAGLN2, SKIDA1, USP35, PLCD1, PDZD4, ADAM11, CEP72, GJD3, ARID3B, DENND2C,
SYT5, NXN, HMGB2, LPCAT4, RCOR1, LYNX1-SLURP2, MAGEA3, GATD1, FN3KRP, NT5C3A, OGFOD3, SCAI, SLC30A3, EPX, SDC1, COPB1, RBMY1D, KNDC1, SOCS1, NKX2-4, KANK3, FAM193A, TMPRSS9, FHIP1A, CACNA2D3,
FUT7, PKD1, GMPPA, RAB20, FOXD2, GNAQ, FXYD3, GSAP, GPRIN2, TNS3, SLC9A3, GPR143, SHROOM2, JAKMIP1, SIVA1, NME3, PTCHD1, SDK1, AGPAT2, CHN1, KDM1B, TPMT, INO80, RNF24, BAK1,
AGPAT3, TFAP4, GFPT1, HMGCS1, SEMA7A, UBE2G1, KIF21A, SLC12A4, DZIP1L, ARF3, ERRFI1, SBDS, NSMF, RPRML, RAPH1, HSF1, BOP1, FDXR, CPT1B, RAP1GAP, DENND4A, STON2, TUBB, HSPA1A, LTBP3,
DGKD, SMG1, FLOT1, SAMD10, SEC63, LRRN2, GPR173, ADA, COASY, SCAF4, CBX4, RBM15, ARRB1, MCUR1, CDCP1, ELF2, HECTD3, ATXN1, PSMG2, SPIRE1, S100A6, STAU2, SNAP91, COL11A2, ERAP1,
LAPTM4A, GALNT9, ALS2CL, TMIE, COL1A1, FBN1, UNC79, BTBD7, CDC42EP4, ANKS3, DNAAF8, CDH17, SLC6A16, LAMC1, AP4M1, TBC1D16, SETD5, PLXNB2, GPR3, ANP32E, OTUD4, ASPNAT, PACSIN2, SLC2A13, BCOR,
EDN3, SEMA6B, ERO1A, ZSWIM6, TRIM46, NKX6-2, PPA1, IGFBP7, BRME1, USP49, FAM181B, ARHGEF16, PTBP3, TMEM271, TTF2, SMURF2, FAM171A2, KCNQ3, PRKAA2, PLPP3, SPPL3, GRID1, ISY1-RAB43, NAP1L4, FASN,
JPH1, LRFN2, DENND1A, RHOG, SIN3A, SLC9A7, ADRA2C, CHCHD7, SCARF2, CYP2U1, PDCD1, DALRD3, LRRC23, CHTF18, ATP5PD, STX5, DLK2, ZNF524, GLB1L2, ZFPM1, TMEM190, ELOVL2, ABLIM2, SLC44A2, GNPDA1,
EVI5L, SMAGP, SELENON, COPG2, RELL2, SQLE, CACNA1G, MEAF6, NCOA3, DHRS12, GK, POLG2, MCF2L, MYDGF, RELL1, TMEM253, MAP3K12, CDYL2, MXRA7, WDR37, BTC, SEMA4G, PLAGL1, TEX54, PSMG1,
SLC4A7, CDKN2D, FBXL14, TBXA2R, IDI1, PPP4R1, HERC4, TRIM6-TRIM34, TMEM187, SMIM17, MYZAP, ZNF438, DYNLT1, LAGE3, ASTL, DRC4, KRABD3, H2BC4, FOXD3, SPIN2B, SLC6A20, CDC42BPA, DDTL, LRRC75A, ARMCX6,
PRSS51, IFT81, ELOVL6, ARC, DDX6, SRSF2, CRHR2, KCTD21, BTBD2, RCAN1, SELENOW, AGPAT4, SMIM10L2B, UBL4A, EEPD1, USP36, SDC3, CARD10, STK24, CCDC57, CACFD1, CEP170B, AFAP1L2, SLC7A1, SOX8,
LMF1, GRIFIN, RBM24, DUX4, NCOR2, UBQLN4, TMEM102, AKT3, DHX9, CELSR1, SPDYE10, TMEM201, SLC35F2, RAB39A, EPOR, PYGM, CT45A10, SMARCA1, PSMD13, SIRT3, PHYKPL, PCYT2, TEAD4, NUDT3, ETNK2,
LAMTOR3, MAPKAPK2, MYLK, ZFAND2A, SALL1, SNX4, MYO1E, ZBTB17, WASF1, CDC40, CCDC92B, ZCCHC24, RBMY1J, RBMY1B, MDM2, BICD2, NYAP1, VEGFB, ANXA11, ZSCAN18, LIMD2, CEND1, SCML1, RRAD, EVA1B,
HAND2, FOSL2, PPAN-P2RY11, PCBP1, CTF1, GMFG, UCKL1, SOD2, PIP4P1, TANC2, UXT, LGALS9C, KCNH4, NCKAP1, FASTK, FBXL8, CD99, RELN, TCERG1L, ADAMTSL5, BRD3, CHST9, CYP51A1, ZMIZ2, NR3C2,
TOR1A, EPHA6, EIF4B, APBB1, CFAP20, MPC1, EPHA2, FAR2, PLPPR3, PLIN4, PRKAA1, CRTAC1, MTDH, TMEM130, IER3IP1, HIP1, RNF126, MICALL2, AHCTF1, SORD, RAB22A, USP54, USP28, SPTBN1, ALDH18A1,
ZYX, NLRP3, RBM14-RBM4, ZNF808, ADAMTS14, CREBBP, SLC7A4, UNC5A, NDE1, MARF1, RING1, MROH6, MMP15, TIGD5, PDIA4, CBX6, ID4, DGKE, PPIL4, MYO1D, INTS3, LRRC3C, ZNF692, KRI1, HMGN1,
BARX1, FAM110C, CACNB4, AKT2, NGB, SLC39A11, TUBA1A, PLCB3, S1PR2, EDF1, NFATC1, ADD2, MTUS1, GTF2IRD2B, RIPK2, APH1A, CAMK1D, RRS1, TOLLIP, HSPBP1, SHD, RSRC1, ZNF598, NPW, SACK1H,
STRBP, SHISA7, FAM131B, HOXB9, PPP2R5E, CHRNB4, H3C13, ACAA1, ANKRD34B, ACTN3, AQP5, MOGAT3, AGTPBP1, B3GAT3, LHX3, RAB5B, TMEM238, APCDD1, HTR1D, ASAP2, CASZ1, MAP7D2, PEG10, CACNA1S, KATNAL2,
CHST14, IGDCC3, CCDC85C, FLNA, ATP2B4, GGNBP2, TRMT61A, MIS12, TMTC4, PROCA1, SRCIN1, GALK1, SLCO3A1, SEL1L3, PDLIM1, KCNK9, PLXNB1, TTC3, COL5A1, CLIP2, USP46, PKDCC, C8G, FBXW5, MAD2L2,
MMP28, KCNS2, SH3PXD2B, LMAN2L, LRRC75B, CHRNE, OXSR1, CLUL1, KCTD9, PM20D1, PDZK1IP1, PTGIR, BORCS8, TENT5C, POTEC, PBX4, RAPSN, MTNR1A, NOVA2, P4HA3, ZFAT, ASL, KCNH6, PPP1R2B, KMT2B,
MTMR12, KIAA0040, PHIP, TMEM120A, TIFAB, LY6H, PRELID3A, CIMIP3, HNRNPC, CELF3, ATP5F1D, BAIAP3, FKBP8, EHBP1L1, GALE, FOSL1, ARVCF, TEAD2, MYBPC2, CNOT12, NXPH4, ASPH, CDK13, MCF2L2, SEMA5A,
ATAD2, CAMK2G, IFI27L2, DYRK1B, HEXD, AMFR, SORCS3, GPR155, PHGDH, IFFO2, PHLDA2, ANXA8L1, PLA2R1, E2F8, MAGEA4, ZBED4, ERCC6L, TPTE, ANOS1, HUS1, KIF3A, CT45A7, LONRF1, RHOBTB1, CHML,
CCND3, UBQLN1, GFOD1, SVIP, ZNF236, SAXO3, PGP, NIPSNAP1, COBL, TLR5, KYAT1, NKAIN1, CDC25B, CENPB, MAPKAP1, VKORC1L1, RTL10, RAP1GDS1, DAXX, ATP9A, ZNF385A, NANS, MZT2A, ALPP, TANGO2,
WFDC5, HJURP, GRIP2, RNF44, PKN2, METRNL, EZH2, EMD, VPS28, ADGRE3, FOXP4, TMEM200C, AGRN, SFMBT2, SAMD11, NOTCH3, FXYD6-FXYD2, PER1, BCL7C, LAMA4, ZNF852, CDH2, DIDO1, NDUFAB1, ZNF592,
RBFOX2, KIDINS220, FAM241B, HNRNPA2B1, FNBP1, YIF1A, KCNC2, RNF208, FGF19, NSD3, NAT9, SLC38A12, MGLL, UBXN6, MAP3K2, SLC66A2, ABRAXAS2, SESN1, CEP57L1, CASTOR1, TMCC1, SLC34A3, DCUN1D2, HOOK1, MYCBPAP,
RAB6B, ACSF2, FGF21, CITED2, CXCR3, CHKA, ERO1B, NLGN2, RASA4, RASA4B, KHSRP, KLF12, SOX13, CLPTM1L, SYT6, TSHZ2, TUBA1C, NFE2, COPZ1, PRDM10, PIGU, ENTPD8, MSL3, CSTB, METAP1,
CKB, FLCN, LPIN2, ACVR1C, TMEM88, FBXO17, USPL1, SOBP, KAT2B, EDA2R, DSCAML1, FAM9C, RUMY2, ZNF511, CD209, VPS26C, ALYREF, HBA2, NPY4R2, FANCA, SBK2, SYT3, TSPAN14, REV1, CSK,
BID, BRAT1, SPTAN1, DCTD, PRDM8, TMPPE, GLB1, EDC3, PTPRN, SNRPD3, GUCD1, MDGA1, ZFP36, CASP6, MEF2A, RNF157, GJA4, MMACHC, PHYHIP, GNG12, LYPLA1, FGFR2, TFEB, KRT9, RPS6KA3,
CORO2A, DGLUCY, PIK3CB, CD47, FOXO1, AUNIP, PKMYT1, ANKS1B, CNGA4, FHIP1B, CCNE2, ANKRD40, SLC44A4, EPPK1, BNIP3, GPANK1, POLR2E, SCRT2, SPTSSA, DTNB, COMTD1, RBX1, PNCK, SOAT2, KCTD10,
UBE3B, FBXL15, STAU1, WDR27, ATRX, ARFGAP2, C1QTNF12, PRPF31, RALY, STAT3, WNT7B, B4GALT6, MBD4, MXD3, KCNQ2, ERN2, RPS6KA5, KRTAP5-11, ELMO1, TMC4, SLC41A1, TMEM134, ZC3HAV1L, RIPK4, XPO6,
RBPJL, SNAI1, SCT, TMDD1, IQSEC1, TENT5A, CSNK1G2, NPTX2, ARHGAP9, ACOT12, CPSF3, CNTFR, CHSY1, TBXT, CCNL2, KPTN, METTL17, TLN1, ATRAID, FADD, HSD17B4, RAD21, NTN3, FOXE1, TMEM161A,
KCNK5, WNT3A, PSMA7, ZNF768, CORO6, COX19, ZDHHC24, VAV2, BAIAP2, CXCL14, ITPK1, SCAMP5, NBPF20, NRCAM, ZDHHC9, MYBBP1A, PRDX5, ZNF521, TRIM47, AKR1B1, SS18L1, ZNF578, FAM110A, IFRD2, ZNF274,
UBE3C, ABHD17A, SYT2, TIPE1, PLXND1, RNF103-CHMP3, SDC4, IRF2, CRLF3, RMND5A, MIXL1, DPYSL4, TCN2, PES1, DICER1, TMEM256, POC1B-GALNT4, COG5, PRKAG3, TTC7B, PALM, GTPBP3, ANO8, SRGAP2, SGCE,
HIVEP3, WNK1, NCOA2, ADI1, HOXB3, DLGAP3, RFX4, ELP6, ARL8A, SEPTIN6, CISD3, UROD, ARHGAP12, TOX4, ATP6V1E2, ANKRD13D, SNTG2, SPIB, TUBB2A, LLGL1, GRM2, PMEL, HECTD4, GADD45G, KRT19,
MAP6D1, NPAS4, ULBP3, HS6ST1, ALDH3B1, NUAK2, LAMA5, DUSP12, SOX21, DAZ3, DAZ1, PRG2, NBPF14, PAGE1, CDK9, SFXN4, BNC1, ADGRB3, ANKRD44, ABCA2, SCGB1C2, CLMN, USP22, PLEKHA2, SV2C,
NCBP3, IVNS1ABP, PHF2, SYT15, DSTYK, TADA1, RBBP7, RFTN1, ZNF630, ASXL1, DGCR2, AP3D1, PEAK1, JAG2, PCDHB11, CD55, UCK1, BCL10, ZSCAN22, PRSS22, SLC25A22, KRTAP21-1, ZIC2, SLC39A3, ADM2,
RTF2, UGDH, LTK, TBC1D10A, BBS9, PPP6R2, STON1-GTF2A1L, ARPIN-AP3S2, DUSP29, SLBP, MOCOS, ABCC5, OTUD5, GCNA, MSRB1, CBLN1, NUB1, MPC1L, XYLT2, MKLN1, RFNG, ARFGAP3, IRF4, POLD2, WTIP,
XKR4, KLHL5, EEF1AKMT2, MZT2B, HOOK2, RPL22, VAMP3, ULK1, CCDC88C, TEX28, TKTL1, LRATD2, DISP2, ACSL1, STMN1, GPHRA, CSNK1G1, EP300, PPP2R1B, TTC39A, LYPD2, OST4, PRR36, LRRC45, ADAMTS7,
C1QTNF8, OLFM1, TRIM36, TLCD3A, DOCK8, LENG9, POTEI, ENGASE, TAOK3, BCL3, TMEM200B, PITPNM1, PDCD6, RUVBL1, UFSP1, FBXO3, PLPPR2, CHI3L1, TTC19, ZSWIM7, CDK2AP2, NTAN1, PRR5-ARHGAP8, LOC390937, RIMS3,
SPNS2, PLA2G6, E4F1, SFMBT1, STYX, RASA3, DNAAF9, ZNF697, CDX1, SLC7A2, ZNF333, DIPK2A, COPRS, PCBD1, PRODH, CRYGN, SPRYD3, KCNA7, FYCO1, ATG4B, THAP4, ELOVL1, MBOAT7, SYNGAP1, UBE2N,
SACK1F, DYNC1LI2, BCAT2, TMEM41B, TAF8, HUNK, ATP2B1, HCST, TIE1, TSPAN9, RGS17, PFN3, ACVR2B, MAPK11, RAPGEF1, MYOG, EEIG1, NKX2-8, CERS1, OCIAD2, LRPAP1, DHDDS, ATOX1, ZNF671, LHX1,
RASSF2, RIPOR3, TNNT1, ACVR1, PDZD2, CREG1, POLR1D, CASP3, RASSF3, EPB41L2, DFFB, CEP104, VCP, KCNK17, HSPA1L, CYB5R3, ZNF470, PRUNE2, CCDC8, DSCAM, SHISA6, SH2D5, A4GALT, MAP3K10, AMACR,
GDPD5, CANX, CMTM7, SOX15, PEBP4, RGS16, LEP, NKAIN2, TEX10, XPNPEP1, PIM2, SHISA5, CACNG4, NUP188, DOLK, ONECUT2, HBEGF, MED9, SFTPA2, BCL2L12, H1-8, DMPK, CPAMD8, KANK2, ZNF525,
NPTX1, EGFLAM, IRS2, KLHDC3, SNX14, CARM1, CCNE1, PPP1R14B, TRA2B, BRCC3, TYROBP, RNF216, DTX1, TXNDC11, GBX1, LRRC71, SLC25A25, ABCC4, HBA1, UNG, SLC22A15, GNG13, AHDC1, AFAP1, RPL8,
NUDT7, PIK3R1, KCND3, YDJC, MEX3D, ST20-MTHFS, SH3KBP1, DAGLB, DNAJC14, IQSEC2, CAMKV, TIMP2, GORASP1, NUFIP2, SLC22A23, MICU1, RCC1L, CEL, CC2D1B, CEP95, FGD5, CAPRIN1, TMSB15B, PIP5K1C, NALCN,
PMF1-BGLAP, LARS2, CWC25, SACK1B, NMUR1, SMAD9, SIRT5, WNT9A, SLC41A2, PNMA5, PPP1R13B, ABCB10, DOK4, SLC17A5, RXRB, ASAP1, GLIS1, FNDC4, USP9X, S100A10, BEND2, TCF25, TFPT, ERFE, CHRM4,
ANKRD28, METRN, CHAMP1, COX6A2, USF2, SEZ6, ATXN7L3, RNASEH1, ACOT7, AMH, KIAA0753, TXNDC17, SCX, ZNF860, DMTN, GPCPD1, LCORL, FUT1, NBPF15, TSPAN7, SOCS3, DHPS, SCML2, DPP3, DNMT1,
RAB1B, CNIH2, FAM13C, CLDND1, SAMD4B, OPRK1, PTPMT1, TIMP1, RAD51AP2, B3GALNT2, EIF4E3, TLE2, NIN, USP32, TRIM14, BLCAP, ENO1, ATP2B3, MAGEA2B, ARL16, NAPSA, WEE1, FRRS1L, LINGO3, GALNS,
PUSL1, FOXO6, VASN, FECH, TMEM158, TUB, TNF, ZDHHC14, LDB2, ADAMTS16, OVOL2, BEND3, SLC35A2, SPTBN4, SUPT3H, MBNL3, KCNQ4, IQGAP3, TFR2, ZFP36L1, GPR176, UTF1, AXIN1, ANXA6, CCN3,
KCNJ4, ITGB1BP1, MFSD6, ANKFY1, ZNF529, CRACR2B, GET4, CCM2, ARHGAP40, NID1, ENPP7, SAMD4A, BMP8B, HDAC10, RGPD8, CD63, XAGE3, CYP27C1, EMX1, RBM47, CREB3L2, HIRA, XKR6, PKM, QTMAN,
FAM81A, GID4, RRP1B, MEIOC, POMGNT2, CCL1, PEX11B, YPEL1, LAP3, DRGX, BLOC1S2, TRAM2, HSF4, FLT4, SETX, LIN52, LHCGR, TARBP1, RAVER1, TBX18, KCNN4, CSRP1, FTL, TRABD2A, EIF5A2,
ZNF443, SLC30A4, FAM43B, CACNA2D2, ZNF445, UBXN2A, SLC2A8, UBTD2, PTF1A, SIX2, RHOD, ITGA11, FGF18, NFKBIA, GHRHR, NAA10, ARHGAP4, SLITRK4, NHEJ1, CDK4, FRYL, NCOA6, SEL1L2, CD5, PPP1R3F,
ZFP90, TAFAZZIN, PRXL2B, SMAD6, AMDHD1, SRGAP2C, TMED7-TICAM2, SLIT3, TENT4A, ZNF747, DCP1B, VPS35, ORC6, USP39, CACNG5, GPR156, FTH1, PRAF2, MOB2, IBA57, AIDA, HEMK1, CDC42BPB, CABP7, AP1S3,
UBE2W, ZNF12, AURKB, KCNE3, SP3, IMMP2L, TRPM7, MAP4K5, CLPX, RGMA, SEC14L2, CARS1, CDIP1, KCNC3, NCAPD3, WDR44, ZC3H7A, ANKRD60, MSH5, UHRF2, IFITM5, RICTOR, ESPL1, EFNA1, EMC3,
MYH9, HES2, ESPN, MAD1L1, CCSAP, PDF, GREP1, NRG3, CHST8, SLC18A2, CTSZ, LOC107987479, POU3F3, SPRED1, HES4, HOXB6, FANCB, MOSPD2, RPS2, ITGA5, TSPAN32, TACR1, DEXI, MYCL, CPLX1,
PCED1A, SLC35G4, COX7A1, RBL1, PJA2, PTGER4, GGH, NPHS2, SACK1C, GTF3C4, NNMT, MXRA5, SERPINI1, PDCD10, PRX, NOL4, MAB21L4, FAM25G, MRPL40, ALPK1, EZH1, TIFA, DHRS13, H2AZ1, FAM120A,
ZNF853, NHSL3, HAGH, FAHD1, GSG1L, HACD2, CHST5, KIF27, AMDHD2, NEFH, ZNF367, IL10RA, OVOL1, NPAS3, CDC37, PSME4, ASGR1, ALKBH4, GRPEL1, LIN54, CAVIN1, SLCO5A1, YWHAZ, DDX39A, ST8SIA3,
MAOB, SHROOM1, PDIA3, ADRA2A, CBLN4, POU6F1, NKAIN3, SLC15A3, PPP1R9B, STARD5, C1QTNF5, IGF2BP1, TNFRSF18, KDM4D, HYAL3, NAA80, ALKBH6, ZNF736, MYOZ3, CTTNBP2, DNAH2, LMNA, HYCC1, SKI, TMEM119,
S100A2, PRSS35, KMT2C, AHI1, KRTAP10-12, RNF166, CTU2, CHLSN, VSTM4, CLDND2, KCTD15, PPP2R5A, REM2, MERTK, COX4I2, GJA3, MED19, FBN3, POTEG, VAC14, ANG, NPIPA2, GPR20, PTDSS2, IMPDH2,
RNF34, MAP2K2, DPPA2, ASB1, FANCE, ZNF622, POC1A, PPP1R14C, SLC25A33, OTUD1, BCL6B, PROK2, SRRT, RAET1E, UBL5, FBXL12, TACC3, SLC24A4, MTNAP1, HNRNPU, FAM89A, STAG3, CTC1, FANCI, FKBP1A,
LHX5, STARD13, TMX2, QNG1, GABARAPL2, SNX3, TONSL, PRKX, NIPAL3, H2AB1, TFG, CTCFL, SHH, MMP24OS, AGO4, KCTD19, LRRC36, GADD45B, RP9, ANKRD18A, RASL11A, WDSUB1, RABEP2, ZZZ3, NCKAP5L,
PFKFB3, LHX9, MEX3B, PDIA2, SDCCAG8, HID1, RANGAP1, PPP1R3G, CACNG1, POLGARF, LRIF1, FOXN1, DESI2, MNMIP1, ZFP28, FAM90A12, FAM90A24, FAM90A22, ORC4, SLC30A1, SYN3, PPM1J, FAM220A, SMIM10L3, SLC5A7,
LPAR3, RAP1GAP2, QTGAL, DLL4, NMNAT3, USF3, SGO2, SHISA2, MAN2B2, PALM3, EIF4EBP1, HAUS7, NOXO1, ATP7B, PRR19, SLC22A11, CCDC42, H6PD, CFAP57, UXS1, ARGLU1, ABCG4, PHLDA1, ACP5, CEP43,
CORIN, STN1, DOCK4, HCFC1, TMEM25, CDK6, RELB, NCS1, LINGO1, UBE2L5, ACE, CENPT, RHEB, GPSM1, VDAC2, PCLO, TICAM1, VAMP1, CCDC186, CSRNP1, FBP1, ATG12, HSD17B14, FST, NGF,
SLC25A15, CIZ1, B4GALT4, NPIPB15, ATAD3B, FBXO31, ZNF263, TTLL1, ANKRD16, EFCC1, PYGB, JUP, GLRX3, URGCP-MRPS24, HNRNPF, NTN4, ALDH7A1, UNC119B, AATF, KRT75, ELL2, PPIG, CYP3A7-CYP3A51P, NDUFAF3, GGACT,
TMCO6, SDF4, CARD19, ARHGEF7, FANCD2OS, RARRES2, PITHD1, TRIM8, WDR83OS, HNRNPR, NTRK3, TEAD1, GINS2, IGF1R, FNIP1, RMP64, PITPNM2, ADCK2, NRTN, STAC3, PATJ, TRPC4, EGLN2, EGR1, PGM3,
MMAB, DUSP13A, NANOS3, CD151, ZNF792, CD164, KIAA0319, H2AC19, EPS15, XRCC3, ZFYVE21, NHLH1, EXTL2, SLC30A7, PHF10, ZNF570, BEAN1, FAM169A, KIF21B, SLC29A2, COL23A1, SPRYD7, AIRIM, RAN, ZBTB9,
LPAR5, PKP3, TPTE2, IKBKB, ANTKMT, RAB3IP, GNB1L, MRC2, ABHD18, SRSF12, ALG10B, TP53BP1, CCDC166, RFK, TMEM265, USB1, TNFAIP8, SPRR5, TMEM243, CSNK1E, GNA13, ICAM5, DVL1, KEAP1, VWCE,
RALA, INHBB, CDKN1C, ZNF335, SHE, STRN4, COA8, ZMYND19, SLC25A30, ENOX1, TMEM230, ZNF511-PRAP1, OTOP1, MNX1, ARHGEF25, RC3H1, LMTK1, TMCC2, CARD11, AGMAT, RAB35, CBX3, NUDT1, MRM2, MYO7B,
BOLA3, NECAB2, MRTFA, LRP5, PTGER3, CEACAM7, ZNF83, RPAP3, YY1AP1, DTX3L, HLTF, IL11, ZNF41, STIM2, TMEM204, JAM2, DDX19B, AARS1, ANKRD10, GXYLT1, TEKT4, CNTN4, RNGTT, SHISA9, UEVLD,
MISFA, SPTB, UGT1A1, DAND5, HDDC3, LRCH1, PHF5A, PYCR2, UBE2J2, SLC25A43, ABHD12, TNFRSF25, QDPR, PTPRT, MYH7, FIBP, ZMAT4, TMEM235, EFS, TRIR, SYNE1, PLEKHF1, TCF19, CCHCR1, POLR2J,
HHIPL1, YTHDC1, TEX30, SEPTIN11, RBMX, BAIAP2L2, HOMER3, TEX9, CCND1, DMXL2, KAT2A, LGALS1, APBA1, PEA15, NHERF1, NPY5R, UBE2L6, EPHB2, KANK4, WNT7A, SYP, TOX2, FLOT2, INSYN1, GALNTL6,
ZNF23, NECTIN4, RORB, LARP6, THAP12, SMG5, TMEM79, ARFGEF1, FZD5, PTGIS, DENND6B, TIGD2, FAM13A, ZNF382, TTC16, SIGIRR, NEURL4, MYL6, BSDC1, HLA-DMA, PVALEF, FIGNL1, SERTAD3, CALB2, DTNBP1,
OPLAH, NKX2-1, HLCS, AKR1D1, DUSP2, NFE2L3, PIGA, LCN8, NABP2, PRR35, ZCCHC8, MARCHF5, ADAMTS1, FAM86B2, ANPEP, DDAH1, FOXP1, ARL6IP6, B4GALNT1, ASB12, GATA1, TLN2, MTHFD1, KCNIP2, RRAGC,
CHST6, SLC10A3, SYTL2, DPY19L2, TJP1, ANKRD35, DIP2A, KCNG1, TBCB, CLCN6, ADAM33, MTHFD1L, ZNF547, XRCC2, LRRC26, ICMT, GIT1, PPM1G, TP73, CKM, ATP4B, SETDB2, MAP4K3, RWDD3, TCEA2,
ZNHIT6, PLA2G2E, PPP1R2, TEX44, PROKR2, TRNAU1AP, COMMD5, FGF13, TUBA1B, RO60, FOXO3, NTNG2, PABPN1L, ZKSCAN5, TNFRSF14, NBAS, NR4A3, ITSN2, FAM219A, MYO19, OMA1, RSPH10B, AKAP8, XAB2, TMEM41A
